congenital insensitivity to pain with anhidrosis
Xenopus laevis, Alliance of Genome Resources disease annotations

A hereditary sensory and autonomic neuropathy characterized by insensitivity to pain and anhidrosis that has material basis in homozygous or compound heterozygous mutation in the NTRK1 gene on chromosome 1q23.

Identifier: DOID:0070146
Synonyms: CIPA; congenital pain insensitivity with anhidrosis; congenital sensory neuropathy with anhidrosis; familial dysautonomia type II; hereditary sensory and autonomic neuropathy 4; hereditary sensory and autonomic neuropathy IV
Parent terms: is a hereditary sensory and autonomic neuropathy; is a autosomal recessive disease; is a anhidrosis; is a Congenital Pain Insensitivity
Evidence codes: IEA electronic annotation

Associated genes (2):
- ntrk1.L (neurotrophic receptor tyrosine kinase 1 L homeolog): implicated via orthology, IEA based on NTRK1 (Hsa)
- ntrk1.S (neurotrophic receptor tyrosine kinase 1 S homeolog): implicated via orthology, IEA based on NTRK1 (Hsa)
